Disease: COX deficiency, infantile mitochondrial myopathy
Species: Danio rerio
Database: Alliance of Genome Resources disease annotations
Description: A cytochrome-c oxidase deficiency disease characterized by myotonia, abnormalities of the heart and kidneys, and lactic acidosis.
Identifier: DOID:0050713
Synonyms: fatal infantile cardioencephalomyopathy due to cytochrome c oxidase deficiency; fatal infantile COX deficiency; fatal infantile cytochrome C oxidase deficiency; fatal infantile encephalocardiomyopathy
Parent terms: is a hypertrophic cardiomyopathy; is a cytochrome-c oxidase deficiency disease; is a mitochondrial encephalomyopathy
Child terms with annotated genes: mitochondrial complex IV deficiency nuclear type 2 (1); mitochondrial complex IV deficiency nuclear type 6 (1); mitochondrial complex IV deficiency nuclear type 9 (1); mitochondrial complex IV deficiency nuclear type 13 (1)
Evidence codes: IEA electronic annotation

Associated genes (1):
- coa6 (cytochrome c oxidase assembly factor 6): implicated via orthology, IEA based on COA6 (Sce)

Further genes annotated to more specific terms (3):
- cox15 (cytochrome c oxidase assembly factor COX15)
- coa5 (cytochrome C oxidase assembly factor 5)
- sco2 (synthesis of cytochrome C oxidase 2)
